GO term: sulfite transmembrane transporter activity
Species: Schizosaccharomyces pombe
Database: Gene Ontology annotations
Description: Enables the transfer of sulfite ions from one side of a membrane to the other.
Identifier: GO:0000319
Synonyms: sulphite transporter activity
Parent terms: is a sulfur compound transmembrane transporter activity
Aspect: molecular function
Evidence codes: IBA biological aspect of ancestor

Genes annotated directly: enables, IBA (4):
- SPOM_SPBPB10D8.04C (transporter)
- SPOM_SPBPB10D8.05C (transporter)
- SPOM_SPBPB10D8.06C (transporter)
- SPOM_SPBPB10D8.07C (transporter)
